Organism: Homo sapiens
Source: miEAA, NPInter mature

microRNAs (5):
hsa-miR-34c-5p, hsa-miR-449b-3p, hsa-miR-449a, hsa-miR-6884-5p, hsa-miR-34a-3p

microRNA set: TMEM143
